Structure: thymus trabecula
Species: Mus musculus
Database: Alliance of Genome Resources curated wild-type expression
Identifier: EMAPA:37016
Parent terms: part of thymus
Aspect: anatomical structure

Genes expressed here (1):
- Tnc (tenascin C): (TS28, immunohistochemistry) PMID:7687262
